# lipase binding

Organism: Canis lupus familiaris
Source: Gene Ontology annotations
Aspect: molecular function
Evidence codes: IBA biological aspect of ancestor; IEA electronic annotation

Binding to a lipase.

Genes annotated directly (1):
- LRPAP1 (LDL receptor related protein associated protein 1): enables, IBA; IEA

Genes annotated directly: enables, IEA (9):
FAF2, ANGPTL4, GPIHBP1, APOH, APOB, CLPS, PLIN5, APOA5, ANGPTL3

Identifier: GO:0035473
Parent terms: is a enzyme binding
